Relations of Homo sapiens HUS1 in curated interaction databases, through Pathway Commons

HUS1 interacts with ALDOB (IntAct) [PMID 17353931]; ARPC5 (IntAct/BioGRID) [PMID 28514442, 33961781]; ATG101 (BioGRID) [PMID 35271311]; ATG13 (BioGRID) [PMID 35271311]; ATR (BioGRID) [PMID 18162465]; BRCA1 (IntAct/BioGRID) [PMID 29656893]; C4orf46 (IntAct/BioGRID) [PMID 32296183]; CD200 (IntAct/BioGRID) [PMID 21988832]; CD70 (IntAct/BioGRID) [PMID 28514442, 33961781]; CD79B (IntAct/BioGRID) [PMID 28514442, 33961781]; COPS5 (BioGRID) [PMID 17583730]; CSNK2A1 (BioGRID) [PMID 20545769]; CSNK2A2 (BioGRID) [PMID 20545769]; CSNK2B (BioGRID) [PMID 20545769]; DCUN1D5 (IntAct/BioGRID) [PMID 32296183]; DNAJC7 (BIND/BioGRID/HPRD) [PMID 11573955]; E2F1 (BIND) [PMID 12808131]; FANCA (BioGRID) [PMID 28215707]; FEN1 (BioGRID) [PMID 16216273, 19535328, 30184152]; GRIP1 (IntAct/BioGRID) [PMID 32296183]; HDAC1 (BioGRID/HPRD) [PMID 10846170]; HECW2 (BioGRID) [PMID 24163370]; HPRT1 (IntAct/BioGRID) [PMID 17353931]; HUS1B (HPRD) [PMID 11944979]; IGHM (BioGRID) [PMID 33961781].
HUS1 interacts with LAMP3 (IntAct/BioGRID) [PMID 28514442, 33961781]; LIG1 (BioGRID/HPRD) [PMID 15871698]; MAGEA8 (BioGRID) [PMID 33961781]; MAX (BIND) [PMID 12808131]; MSH2 (BioGRID) [PMID 20188637]; MSH3 (BioGRID) [PMID 20188637]; MSH6 (BioGRID) [PMID 20188637]; MUTYH (BioGRID) [PMID 26377631]; NEIL1 (BioGRID) [PMID 17395641]; NIN (BioGRID) [PMID 28718761]; NR3C1 (BioGRID) [PMID 31182584]; NTAQ1 (IntAct/BioGRID) [PMID 32296183]; OGG1 (BioGRID) [PMID 19615952]; PCNA (BioGRID) [PMID 11077446]; PDGFRB (IntAct/BioGRID) [PMID 28514442]; PLAUR (IntAct/BioGRID) [PMID 26186194, 28514442, 33961781]; POLB (BioGRID/HPRD) [PMID 15314187]; PRPF40A (BioGRID) [PMID 35271311]; PSD (IntAct) [PMID 17353931]; PSMA2 (IntAct/BioGRID) [PMID 17353931]; RAD1 (IntAct/DIP/BioGRID/HPRD) [PMID 9872989, 10359610, 10777662, 11340080, 11907025, 11944979 and 10 more]; RAD17 (IntAct/BioGRID/HPRD) [PMID 10884395, 11907025, 12578958, 19535328, 26186194, 27387238 and 3 more]; RAD9A (BIND/IntAct/DIP/BioGRID/HPRD) [PMID 9872989, 10359610, 10777662, 10852904, 11340080, 11573955 and 16 more]; RAD9B (BioGRID/HPRD) [PMID 14611806]; RBM25 (BioGRID) [PMID 35271311].
HUS1 interacts with RFC2 (BioGRID/HPRD) [PMID 11907025, 35271311]; RFC3 (HPRD) [PMID 11907025]; RFC4 (BioGRID/HPRD) [PMID 11907025, 35271311]; RFC5 (BioGRID/HPRD) [PMID 11907025, 20545769, 35271311]; RHNO1 (BioGRID) [PMID 21659603, 25602520, 31776186, 33961781]; RIGI (BioGRID) [PMID 32513696]; RNF149 (BioGRID) [PMID 33961781]; RPA1 (BioGRID/HPRD) [PMID 15897895]; RPA2 (BIND/BioGRID) [PMID 15897895]; SCN2B (IntAct/BioGRID) [PMID 26186194, 28514442, 33961781]; SDCBP (IntAct/BioGRID) [PMID 32296183]; SIRT6 (BioGRID) [PMID 26063178]; SLAMF1 (BioGRID) [PMID 26186194]; SLAMF7 (IntAct/BioGRID) [PMID 26186194, 28514442, 33961781]; STRAP (IntAct) [PMID 17353931]; TACSTD2 (BioGRID) [PMID 33961781]; TAF1 (BIND) [PMID 12808131]; TDG (BioGRID) [PMID 17855402]; TMEM9 (BioGRID) [PMID 33961781]; TNNC2 (BioGRID) [PMID 33961781]; TOPBP1 (BioGRID) [PMID 20545769]; TP53BP1 (IntAct/BioGRID) [PMID 29656893]; VSIG1 (IntAct/BioGRID) [PMID 28514442, 33961781]; YWHAQ (BioGRID) [PMID 15161933]; YWHAZ (IntAct) [PMID 15161933].
HUS1 interacts with ZBTB14 (IntAct/BioGRID) [PMID 26186194, 28514442, 33961781].
HUS1 is in a complex with APEX1 (CORUM) [PMID 17426133]; FEN1 (CORUM) [PMID 15556996]; LIG1 (CORUM) [PMID 15871698]; POLB (CORUM) [PMID 15314187]; RAD1 (IntAct/CORUM) [PMID 9872989, 11340080, 11572977, 11907025, 12578958, 14611806 and 7 more]; RAD17 (CORUM) [PMID 11572977, 12578958]; RAD9A (IntAct/CORUM) [PMID 9872989, 11340080, 11572977, 11907025, 12578958, 14681455 and 6 more]; RAD9B (CORUM) [PMID 14611806]; RFC2 (CORUM) [PMID 11572977, 12578958]; RFC3 (CORUM) [PMID 11572977, 12578958]; RFC4 (CORUM) [PMID 11572977, 12578958]; RFC5 (CORUM) [PMID 11572977, 12578958]; RHNO1 (CORUM) [PMID 25602520].